Iron Overload
Homo sapiens, Comparative Toxicogenomics Database

Identifier: MESH:D019190

Marker or mechanism genes (6):
- CP (ceruloplasmin): PMID 20801540
- FTH1 (ferritin heavy chain 1): PMID 11389486
- HAMP (hepcidin antimicrobial peptide): PMID 20801540, 22659129
- HAMP2: PMID 19524651
- SLC40A1 (solute carrier family 40 member 1): PMID 17052926
- TF (transferrin): PMID 11110675
